Organism: Bos taurus
Source: Gene Ontology annotations
Aspect: biological process
Evidence codes: IBA biological aspect of ancestor; IDA direct assay; IEA electronic annotation; ISS sequence or structural similarity

Genes annotated directly (7):
- CGAS (cyclic GMP-AMP synthase): involved in, ISS; IEA
- IRF3 (interferon regulatory factor 3): involved in, ISS; IEA
- ISG15 (ISG15 ubiquitin like modifier): involved in, ISS; IBA; IEA
- RSAD2 (radical S-adenosyl methionine domain containing 2): involved in, IEA; ISS; IBA
- SAMHD1 (SAM and HD domain containing deoxynucleoside triphosphate triphosphohydrolase 1): involved in, ISS; IBA; IEA
- SHFL (shiftless antiviral inhibitor of ribosomal frameshifting): involved in, ISS; IEA
- STING1 (stimulator of interferon response cGAMP interactor 1): involved in, IEA; ISS; IBA

Genes annotated directly: involved in, IEA; ISS (4):
F2RL1, IRF1, TRIM56, TTC4

Genes annotated directly: involved in, IEA; IBA (6):
DDX56, IFNL3, LOC101902055, LOC112441453, LOC112441507, LOC618737

Genes annotated directly: involved in, IBA (7):
TLR9, AICDA, LOC112444847, MX1, A0A3Q1MA43, SLFN11, LOC112441484

Genes annotated directly: involved in, IEA (41):
RIPK3, NDUFAF4, NCBP3, PYCARD, IFNLR1, IFI44L, TRIM27, MAP3K14, SETD2, DDIT4, TLR3, STAT1, NLRC5, PMAIP1, ZNFX1, G3BP1, NFKBIZ, RNASE6, NCBP1, FADD, TRIM47, TLR8, IFNE, SKP2, APOBEC3Z1,
EIF2AK2, TLR7, TRIM41, TICAM1, LOC526787, IRF5, IFIH1, IL6, IRF7, CD207, BPIFA1, TRIM25, LOC100298356, NLRP1, STAT2, CNOT7

Genes annotated directly: involved in, IBA; IEA (4):
APOBEC3H, ISG20, MX2, PRF1

Genes annotated directly: involved in, ISS (10):
IFI6, MYD88, IFNAR2, SFTPD, BNIP3L, AGBL5, PQBP1, GARIN5A, OAS2, IFNB1

Shown not to apply (1):
- LOC280930 (ribonuclease, RNase A family, 1 (pancreatic)): involved in, IDA PMID:9826755

Further genes annotated to more specific terms (54):
AKAP1, ATAD3A, CHMP3, CXCL10, DHX15, DHX16, DUOX1, DUS2, HERC5, IFIT2, IFIT3, KAT2A, LOC100139670, MARCHF2, MBL2, MID2, MYO1F, NMB, NMBR, OAS1X, OAS1Y, OASL, OTUD4, PBLD, PDE12,
PML, RELA, RNF135, SENP7, SERINC3, SMARCA5, SYK, TBK1, TMEM120A, TRAF6, TRIM10, TRIM11, TRIM14, TRIM15, TRIM17, TRIM26, TRIM28, TRIM32, TRIM35, TRIM59, TRIM6, TRIM62, TRIM65, TRIM7, TRIM8,
UAP1, UBL7, USP20, ZDHHC1

GO term: defense response to virus
Reactions triggered in response to the presence of a virus that act to protect the cell or organism.
Identifier: GO:0051607
Synonyms: antiviral response; defence response to virus; defense response to viruses
Parent terms: is a defense response; is a response to virus
Child terms with annotated genes: suppression of viral release by host (12); antiviral innate immune response (56)
